Organism: Homo sapiens
Source: MSigDB 2026.2.Hs, GO molecular function

Members (14):
FMR1, HNRNPA2B1, HNRNPC, IGF2BP1, IGF2BP2, IGF2BP3, PRRC2A, PRRC2B, RBM33, YTHDC1, YTHDC2, YTHDF1, YTHDF2, YTHDF3

Set: GOMF_N6_METHYLADENOSINE_CONTAINING_RNA_READER_ACTIVITY
N6-methyladenosine-containing RNA reader activity
Exact source: GO:1990247
